Organism: Homo sapiens
Source: GenCC gene-disease validity submissions

Genes (2):
- MYMK (myomaker, myoblast fusion factor): definitive (autosomal recessive, ClinGen) PMID:23868259 PMID:28681861; strong (autosomal recessive, Genomics England PanelApp); strong (autosomal recessive, Illumina) PMID:23868259 PMID:28681861; supportive (autosomal recessive, Orphanet) PMID:28681861
- MYMX (myomixer, myoblast fusion factor): strong (autosomal recessive, PanelApp Australia) PMID:35642635

Disease: Carey-Fineman-Ziter syndrome
Identifier: MONDO:0009700
